Organism: Homo sapiens
Source: TISSUES (Jensen lab), knowledge channel; confidence from 1 to 5
Aspect: BrendaTissueOBO

Genes annotated directly (2):
- CTSS (cathepsin S): confidence 4, UniProtKB-RC
- VMO1 (vitelline membrane outer layer 1 homolog): confidence 4, UniProtKB-RC

Term: alveolar macrophage
Macrophage found in lung and that can be obtained by lung lavage, responsible for clearance of inhaled particles and lung surfactant. Metabolism slightly different from peritoneal macrophages (more oxidative metabolism), often have multivesicular bodies that may represent residual undigested lung surfactant.
Identifier: BTO:0000802
Parent terms: is a macrophage
